tongue squamous cell carcinoma
Rattus norvegicus, Rat Genome Database disease ontology annotations

A head and neck squamous cell carcinoma that is located in the tongue.

Identifier: DOID:0050865
Synonyms: SCCT
Parent terms: is a head and neck squamous cell carcinoma; is a tongue cancer
Evidence codes: IEP expression pattern; ISO sequence orthology

Genes annotated directly (45):
- Erbb4 (erb-b2 receptor tyrosine kinase 4): severity, ISO PMID:19691460
- Jun (Jun proto-oncogene, AP-1 transcription factor subunit): ISO PMID:26581505
- Hgf (hepatocyte growth factor): ISO PMID:20848408
- Bcl2 (BCL2, apoptosis regulator): ISO PMID:26581505
- Map2k4 (mitogen activated protein kinase kinase 4): ISO PMID:28319306
- Sox2 (SRY-box transcription factor 2): disease progression, ISO PMID:21689966
- Birc2 (baculoviral IAP repeat-containing 2): exacerbates, ISO PMID:18621506
- Erbb3 (erb-b2 receptor tyrosine kinase 3): disease progression, ISO PMID:19691460
- Slc7a11 (solute carrier family 7 member 11): severity, ISO PMID:24762957
- Junb (JunB proto-oncogene, AP-1 transcription factor subunit): ISO PMID:26581505
- Fosl2 (FOS like 2, AP-1 transcription factor subunit): ISO PMID:26581505
- Cav2 (caveolin 2): ISO PMID:20558341
- Il2 (interleukin 2): IEP PMID:17338814
- Slc3a2 (solute carrier family 3 member 2): disease progression, ISO PMID:24762957
- Cdkn1a (cyclin-dependent kinase inhibitor 1A): disease progression, ISO PMID:12162767
- Met (MET proto-oncogene, receptor tyrosine kinase): ISO PMID:20848408
- Fancm (FA complementation group M): ISO PMID:17409780
- Fancl (FA complementation group L): ISO PMID:17409780
- Adipoq (adiponectin, C1Q and collagen domain containing): disease progression, ISO PMID:23181352
- Fos (Fos proto-oncogene, AP-1 transcription factor subunit): ISO PMID:26581505
- Egfr (epidermal growth factor receptor): treatment, ISO PMID:19380367
- Fubp1 (far upstream element binding protein 1): exacerbates, ISO PMID:32339054
- Kdr (kinase insert domain receptor): treatment, ISO PMID:19380367
- Brinp3 (BMP/retinoic acid inducible neural specific 3): ISO PMID:19787213
- Mtus1 (microtubule associated scaffold protein 1): disease progression, ISO PMID:22153618
- Jak3 (Janus kinase 3): disease progression, IEP PMID:26860129
- Il10 (interleukin 10): disease progression, IEP PMID:17338814
- Fosl1 (FOS like 1, AP-1 transcription factor subunit): ISO PMID:26581505
- Gja1 (gap junction protein, alpha 1): IEP PMID:23568744
- Fancg (FA complementation group G): ISO PMID:17409780
- Mmp9 (matrix metallopeptidase 9): ISO PMID:26581505
- Il33 (interleukin 33): disease progression, ISO PMID:25193287
- Il1rl1 (interleukin 1 receptor-like 1): disease progression, ISO PMID:25193287
- Ada (adenosine deaminase): ISO PMID:20379753
- Ifng (interferon gamma): disease progression, IEP PMID:17338814
- Fanci (FA complementation group I): ISO PMID:17409780
- Fancc (FA complementation group C): ISO PMID:17409780
- Tp53 (tumor protein p53): IEP PMID:20385474
- Ccnd1 (cyclin D1): ISO PMID:26581505
- Fancb (FA complementation group B): ISO PMID:17409780
- Slc7a5 (solute carrier family 7 member 5): disease progression, ISO PMID:24762957
- Slc1a5 (solute carrier family 1 member 5): disease progression, ISO PMID:24762957
- Fosb (FosB proto-oncogene, AP-1 transcription factor subunit): ISO PMID:26581505
- Fancf (FA complementation group F): ISO PMID:17409780
- Jund (JunD proto-oncogene, AP-1 transcription factor subunit): ISO PMID:26581505
